# ciliated neuron morphology variant

Organism: Caenorhabditis elegans
Source: WormBase phenotype annotations

Animals exhibit variations in the structure or organization of any one of the specialized sensory receptor cells of the nervous system that compared to control animals. In C. elegans, these specialized cells are characterized as having axoneme containing dendritic projections emanating from their cell body.

Genes whose perturbation gives this phenotype (13):
- che-2 (WD_REPEATS_REGION domain-containing protein): (allele) WB:WBVar00143695
- ZC247.6 (ncRNA): (allele) WBPaper00004906
- ZC247.1 (63 kDa sperm flagellar membrane protein): (allele) WBPaper00004906
- mapk-15 (Mitogen-activated protein kinase 15): (allele) WBPaper00053176
- che-3 (Cytoplasmic dynein 2 heavy chain 1): (allele) WBPaper00000503; (allele) WB:WBVar00143763
- cat-6 (Protein kinase domain-containing protein): (allele) WB:WBVar00144367
- dig-1 (Mesocentin): (allele) WB:WBVar00090123; (allele) WB:WBVar00090493
- ZC247.2 (DUF4704 domain-containing protein): (allele) WBPaper00004906
- che-12 (Crescerin-like protein che-12): (allele) WBPaper00049337; (allele) WBPaper00060234
- C33D12.11 (ncRNA): (allele) WB:WBVar00090818
- che-6 (Cyclic nucleotide-binding domain-containing protein): (allele) WB:WBVar00143765
- lin-11 (Protein lin-11): (allele) WBPaper00004906
- ceh-30 (Homeobox protein ceh-30): (allele) WB:WBVar00090818

Further genes annotated to more specific terms (45):
osm-3 K04F10.2 tba-6 osta-1 dyf-5 moag-4 Y39A1A.24 che-13 che-10 mksr-2 cdkl-1 bbs-8 hyls-1 dyf-17 uev-3 daf-10 pmp-4 osm-5 dlk-1 rabx-5 wdr-60 daf-19 dyf-18 dyf-1 dyf-11
dyf-2 arl-13 bbs-1 kap-1 H01G02.4 tbb-4 sql-1 mec-8 che-11 klp-11 osm-1 odr-3 mir-1019 pmk-3 nhr-67 F20C5.11 nubp-1 ift-139 ttll-11 osm-6

Identifier: WBPhenotype:0001526
Parent terms: is a sensillum morphology variant; is a neuron morphology variant
Child terms with annotated genes: cilia morphology variant (49); cilia mislocalized (6); AWB morphology variant (3)
